Mrh5C translation activator complex
Schizosaccharomyces pombe, Gene Ontology annotations

A protein complex capable of translation activator activity, and is involved in the activation of cox1 mRNA for translation. In fission yeast this complex consists of a scaffold (Sls1), a helicase (Mrh5), and PPR repeat proteins Prr4 and Mtf2.

Identifier: GO:0180049
Synonyms: Mrh5C complex
Parent terms: is a protein-containing complex
Aspect: cellular component
Evidence codes: EXP inferred from experiment; IDA direct assay

Genes annotated directly (4):
- ppr4 (translation regulator Ppr4): part of, IDA PMID:34634819; EXP PMID:38499152
- sls1 (translation factor Sls1): part of, IDA PMID:34634819; EXP PMID:38499152
- mrh5 (RNA helicase): part of, IDA PMID:34634819; EXP PMID:38499152
- mtf2 (translation protein): part of, IDA PMID:34634819; EXP PMID:38499152
